Organism: Mus musculus
Source: miEAA, miRTarBase mature

microRNAs (1):
mmu-miR-129-5p

microRNA set: Nuak2
